Gene list: rna polymerase ii transcription cofactor binding
Species: Homo sapiens
Database: Harmonizome dataset GO Molecular Function Annotations 2015
Description: Interacting selectively and non-covalently with a transcription cofactor for RNA polymerase II, any protein involved in regulation of transcription via protein-protein interactions with RNA polymerase II transcription factors and other transcription regulatory proteins. Cofactors do not bind DNA directly, but rather mediate protein-protein interactions between regulatory transcription factors and the basal transcription machinery of RNA polymerase II. (Gene Ontology, GO_0001224)
Link: http://amigo.geneontology.org/amigo/term/GO:0001224
Set type: molecular function

Genes (1):
CNOT2
